Organism: Homo sapiens
Source: Harmonizome dataset GeneRIF Biological Term Annotations
Set type: biological term
Association: gene-biological term associations from literature-supported statements describing functions of genes
Measurement: association by literature curation

Genes (11):
HTR2A, SLC6A4, SLC2A2, IL1B, GABRB3, DAOA, APOE, PSEN1, ABCB1, CHRNA7, MAOB

Gene list: delusions
A belief that is pathological and is held despite evidence to the contrary. (Human Phenotype Ontology, HP_0000746)
